Organism: Homo sapiens
Source: Enrichr library BioPlex 2017
Set type: proteins that physically interact with the named protein or belong to its complex
Resource: http://bioplex.hms.harvard.edu/

Genes (16):
COPS7B, MAP7D2, SERHL2, PLAUR, RPH3A, TRPV5, SMARCC2, FAM167A, FUZ, UCHL5, MAGEA1, KDELR1, NSUN2, SRPRB, CELA2B, HIF1AN

Set: UBE3A
